Organism: Homo sapiens
Source: Harmonizome dataset Pathway Commons Protein-Protein Interactions
Set type: interacting protein
Association: protein-protein associations from low-throughput or high-throughput protein-protein interaction data
Measurement: association by data aggregation

Genes (8):
SUMO1, HNF4A, ZBTB16, APP, NEDD8, CDK2, ARSL, UBC

Set: COQ6
coenzyme Q6 monooxygenase. The protein encoded by this gene belongs to the ubiH/COQ6 family. It is an evolutionarily conserved monooxygenase required for the biosynthesis of coenzyme Q10 (or ubiquinone), which is an essential component of the mitochondrial electron transport chain, and one of the most potent lipophilic antioxidants implicated in the protection of cell damage by reactive oxygen species. Knockdown of this gene in mouse and zebrafish results in decreased growth due to increased apoptosis. Mutations in this gene are associated with autosomal recessive coenzyme Q10 deficiency-6 (COQ10D6), which manifests as nephrotic syndrome with sensorineural deafness. Alternatively spliced transcript variants encoding different isoforms have been described for this gene. [provided by RefSeq, Jun 2012] (NCBI Entrez Gene Database, 51004)
Link: http://www.ncbi.nlm.nih.gov/gene/51004
